Organism: Homo sapiens
Source: miEAA, SM2miR mature

microRNAs (7):
hsa-miR-328-3p hsa-miR-212-3p hsa-miR-199b-5p hsa-miR-142-3p hsa-miR-320a-3p hsa-miR-146a-5p hsa-miR-150-5p

microRNA set: Imatinib mesylate
